Organism: Homo sapiens
Source: Harmonizome dataset GeneRIF Biological Term Annotations
Set type: biological term
Association: gene-biological term associations from literature-supported statements describing functions of genes
Measurement: association by literature curation

Genes (328):
NNT, MIR148A, STAT3, CPT1B, MFGE8, PRDM16, ALAD, MAPK14, TBX15, ADRA2A, GSTK1, SGIP1, HIF1A, DGAT1, LEPQTL1, IL1B, LPIN1, RGS6, VDR, HADH, IGFBP1, IRS1, CX3CL1, NPPB, SERPINA6,
ATP1A2, IGF1, ENO1, FAT1, ADRB1, PTK2, PRELP, IL1A, IL15RA, ENPP2, APOA4, UCN3, PIK3CA, GCKR, GIPR, TARDBP, NUCB2, CYP21A2, AR, SLC13A5, CIDEA, FABP3, LDLR, ERCC6, FABP1,
GIP, UCP2, CPT2, MAOA, NR1H3, LMNA, LPIN2, EP400, IL6R, FAS, PTPN1, MIR93, AQP9, CCAR2, PRKAA1, IL6, PRL, KLF15, FAAH, USF1, MMP9, CKM, FGF21, CELA3B, BCL10,
GDF15, ALMS1, AGT, STS, GPC4, PARK7, CPE, ATF3, WNT10A, FGFR2, IL15, APOB, CYP17A1, MTTP, CYP19A1, LYVE1, P2RX7, PPY, IL18, RIC3, THBS1, NR3C1, ST8SIA2, GHRL, CNR2,
MIF, ACADVL, LSS, RARRES2, ADRB2, POMC, ENHO, APP, DGAT2, CRHR1, SH2B1, IGF2BP2, AKT1, GALR1, CTSS, CCL5, CEBPB, PPARGC1A, AGTR1, IRS2, GHR, MEST, ACOT11, ZFP36, FOXO1,
IAPP, TNFRSF1B, RBP4, PLIN2, HBEGF, BGLAP, ADIPOR2, NPY, SAR1B, PTHLH, PIK3CB, CRP, CCL2, EDN1, PYY, APOA1, TFAP2B, VEGFA, AHSG, ACE, CAVIN1, FGF19, GRB14, SERPINA12, ZNRF3,
TM6SF2, ADRA2B, SERTAD2, H2AZ1, CCK, CYP7A1, PPARG, SPARC, EGF, PRKN, ACTB, MTHFR, AZGP1, ADM, INSR, GPX1, NLRP3, TNFRSF11B, PLIN3, TRIB2, CD36, PNLIPRP2, SELE, CD14, DBH,
F3, AGPAT2, MAPK1, MIR126, ARNT2, INS, GCG, UCP1, SFRP4, SFRP5, PTX3, OXT, C3, APLN, PPARD, MIR217, ACP5, CXCL8, MC3R, RETN, ICAM1, GC, FNDC5, SCT, TLR4,
FGF23, LRP1, AQP7, APOC1, ANGPTL8, TGFA, CCR2, FABP4, CFTR, BMP2, SNRPN, AOC3, BSCL2, GNB3, NRIP1, FGF7, APOA5, FFAR1, NR1D2, ALOX15, PRKAR1A, BRD8, AVP, PPIB, MC4R,
STAB1, CAV2, MSRA, NOS3, QRFP, CD163, NT5C2, LNPEP, PTH, ADIPOR1, CETP, PTEN, ERCC8, GPT2, MPO, SIRT1, MTNR1B, ACSL1, PNPLA2, SOX6, FABP2, SHBG, SCD, PRKAB1, HSD11B1,
CHUK, TMEM18, LEPR, PPARA, ESR1, SERPINF1, SERPINE1, PRDX3, FGF10, OPRM1, GPT, CLPS, CES1, SOST, CNR1, WNT5B, LYPLAL1, SREBF1, MSTN, CRY2, LIPE, APOA2, FASN, PLIN1, IL10,
GPX7, ANGPTL4, ERBB2, IL1RN, AVPR1A, BMP6, ADIPOQ, LEP, HSD17B1, NR3C1P1, CAPN10, LIPC, FFAR4, F7, PLOD2, F2, TNF, PON1, SOCS3, ADRB3, MOGAT2, MT2A, PPIA, ISL1, CTSK,
FTO, WNT10B, CYP11B2, AKR1C1, APOE, UCP3, IGF2, LPL, MAPK8, APOC3, AKR1C2, PIGC, TCF7L2, RAI1, NPC2, NFYC, GAL, WARS1, PNPLA3, ACACB, IL11, PIK3R1, ABRA, TACSTD2, GH1,
NAMPT, FGF1, CRHR2

Gene set: fat
